# regulation of developmental process

Organism: Sus scrofa
Source: Gene Ontology annotations
Aspect: biological process
Further genes annotated only to more specific terms: 1177
Evidence codes: IEA electronic annotation

Any process that modulates the frequency, rate or extent of development, the biological process whose specific outcome is the progression of a multicellular organism over time from an initial condition (e.g. a zygote, or a young adult) to a later condition (e.g. a multicellular animal or an aged adult).

Genes annotated directly: involved in, IEA (19):
ACVR1, ADGRV1, CCN3, CSF2, DLL4, FGF3, HIF1AN, KIT, NF1, NOTCH1, NOTCH2, NOTCH3, NOTCH4, SHH, SIRT1, TNF, TNFRSF1A, VPS35, YES1

Identifier: GO:0050793
Parent terms: is a regulation of biological process
Regulates: regulates developmental process
Child terms with annotated genes: regulation of cell fate commitment (15); regulation of anatomical structure morphogenesis (388); regulation of development, heterochronic (1); regulation of cell differentiation (739); regulation of epidermis development (33); regulation of muscle organ development (22); regulation of developmental growth (98); regulation of hair follicle maturation (6); regulation of dendrite development (44); negative regulation of developmental process (409); positive regulation of developmental process (623); regulation of dendritic spine development (16); regulation of neural retina development (3); regulation of dermatome development (3); regulation of sclerotome development (1); regulation of neuron projection regeneration (9); regulation of synapse maturation (15); regulation of kidney development (20); regulation of bone trabecula formation (1); regulation of muscle tissue development (19); regulation of adipose tissue development (8); regulation of lung alveolus development (1); regulation of apoptotic process involved in development (3); regulation of vascular associated smooth muscle cell dedifferentiation (1); regulation of gonad development (6); regulation of multicellular organismal development (675); regulation of stem cell population maintenance (15); regulation of blood microparticle formation (1); regulation of ovarian follicle development (3); regulation of mesoderm development (2); regulation of anterior head development (2)
